# Trim62

Organism: Mus musculus
Source: miEAA, NPInter mature

microRNAs (10):
mmu-miR-182-5p, mmu-miR-1930-5p, mmu-miR-22-3p, mmu-miR-27a-3p, mmu-miR-27b-3p, mmu-miR-31-3p, mmu-miR-433-3p, mmu-miR-582-3p, mmu-miR-664-3p, mmu-miR-742-3p
